CEBPE human tf ARCHS4 coexpression
Homo sapiens, Enrichr library ARCHS4 TFs Coexp

Set type: genes whose expression correlates most with the named gene across public RNA-seq samples
Resource: http://amp.pharm.mssm.edu/archs4

Genes (299):
ABCB8, AC012513.4, ACAP3, ACTMAP, ADAMTS13, AGAP3, AKAP8L, AKT1, AKT2, AL589743.1, AMDHD1, AMH, ANAPC2, ANKRD13B, ANKRD52, AP5B1, ARFGAP1, ARHGAP33, ARHGDIA, ARL17A, ARRB2, ATAD3A, ATAD3B, ATN1, ATXN2L,
AZU1, BAHCC1, BLTP3A, BPI, BTBD2, BX004987.1, C19orf47, C1orf159, C21orf58, CAMP, CAMTA2, CAPN15, CCDC61, CCDC97, CDC5L, CDK16, CDT1, CFAP410, CHAF1A, CHERP, CHTF18, CIC, CICP14, CLASRP, CLCN7,
CLK2, CLN6, CNOT3, COCH, COMTD1, CT476828.21, CT476828.5, CTB-50L17.10, CTD-2318O12.1, CTSG, CYP2D8P, DAZAP1, DBF4B, DBNL, DCAF15, DDX11, DDX39B, DEFA1, DEFA3, DEFA4, DHX34, DIP2A, DMPK, DMWD, DNM1P51,
DNM2, DOT1L, DROSHA, DUS1L, E2F1, E4F1, EME2, ENTREP3, ERF, ESPL1, FAM193B, FAM229A, FANCA, FBF1, FBRS, FBRSL1, FBXO17, FLT4, FZR1, GAK, GATD3, GFI1, GGA3, GIGYF1, GNB3,
GOLGA2P7, GOLGA8K, GRAMD1A, GRK2, GRK6, GSK3A, GSTM3P1, GTF2IP13, GTPBP1, HAUS5, HDAC10, HMGA1P2, HNRNPA1P49, HOXC4, HOXD10, HOXD11, HOXD9, ICAM5, IMPDH1, INO80E, INPP5E, INTS11, IQGAP3, IRF2BP1, ITGB3BP,
KCTD15, KDM5C, KHSRP, KIF18B, KLHL15, KLHL17, KMT2B, KMT2D, LENG8, LLNLR-304A6.2, LRCH4, LRP3, LRRC14, LRRC45, LTB4R, LTB4R2, MAML1, MAN2C1, MAP3K10, MAPK12, MAVS, MAZ, MBD6, MCCD1, MCM3AP,
MCRIP2, MDC1, MED25, METTL26, MICAL3, MPO, MROH6, MRPL4, MS4A3, MS4A4E, MTA1, MTG1, MYL5, NCF4, NCR3LG1, NDOR1, NEIL1, NKX2-4, NME4, NPDC1, NPIPA1, NTNG2, NUP210, NUTM2B, NUTM2D,
OGFR, PABPN1, PFKL, PGLYRP1, PI4KAP1, PI4KAP2, PIDD1, PIGQ, PKD1P1, PKD1P6, PKMYT1, PKN1, PKN3, POLD1, POLE, POLR2A, POM121, PPP1R26P1, PPP6R1, PRG2, PROSER3, PRR12, PRR14, PRR22, PRR9,
PRRC2A, PRRT4, PTOV1, PVRIG2P, PWP2, RAB44, RABL6, RAC3, RAD54L, RBM42, RECQL4, RETN, RFLNB, RHBDL1, RHOT2, RIMBP3, RIMBP3B, RNASE2, RNASE3, RNF44, RNY4P13, RP1-47A17.1, RP11-1212A22.1, RP11-122L4.2, RP11-192H23.4,
RP11-274B21.4, RP11-514P8.6, RP11-551L14.7, RP11-5A19.5, RP11-613E4.5, RP11-872D17.8, RP11-958N24.1, RP6-24A23.6, RPL4, RPS4X, RRP7BP, RTEL1-TNFRSF6B, SAMD4B, SBF1, SCML1, SELENOO, SF3A2, SH2B1, SHKBP1, SLC19A1, SLC25A10, SLC34A3, SLC38A9, SLC75A1, SLFN11,
SLFNL1, SMC1A, SNAPC4, SNRNP70, SPDYE1, SPDYE16, SPDYE2, SPI1, SRCAP, SRRM2, STK11, STRN4, STXBP2, SUPT5H, SYMPK, TAOK2, TBX1, TELO2, TEX14BP, THOP1, TLE3, TLX1, TMEM132E, TMEM201, TMEM240,
TMEM259, TONSL, TOP3B, TRABD, TRMT2A, TTI2, TYK2, U2AF2, UBALD1, WASH5P, WASH6P, WDR62, WDR90, WDTC1, XRCC3, YJEFN3, ZDHHC11, ZDHHC8, ZMIZ2, ZMYND19, ZNF512B, ZNF598, ZNF703, ZNF711
